# SMAD6

Organism: Homo sapiens
Source: miEAA, miRTarBase mature

microRNAs (30):
hsa-miR-670-3p hsa-miR-1305 hsa-miR-92a-3p hsa-miR-92b-3p hsa-miR-4287 hsa-miR-6792-3p hsa-miR-4691-5p hsa-miR-4685-3p hsa-miR-204-5p hsa-miR-4501 hsa-miR-17-5p hsa-miR-6820-3p hsa-miR-3118 hsa-miR-520h hsa-miR-3124-3p hsa-miR-3164 hsa-miR-26b-5p hsa-miR-8066 hsa-miR-519d-3p hsa-miR-6832-3p hsa-miR-20a-5p hsa-miR-93-5p hsa-miR-32-5p hsa-miR-134-5p hsa-miR-1238-3p
hsa-miR-20b-5p hsa-miR-6749-3p hsa-let-7c-5p hsa-miR-106b-5p hsa-miR-211-5p
